Static Tremor
Homo sapiens, Enrichr library DisGeNET

Set type: genes associated with a disease
Resource: https://www.disgenet.org

Genes (38):
- VAPB (VAMP associated protein B and C)
- PRKRA (protein activator of interferon induced protein kinase EIF2AK2)
- MT-ND2 (mitochondrially encoded NADH dehydrogenase 2)
- MT-ND5 (mitochondrially encoded NADH dehydrogenase 5)
- COL6A3 (collagen type VI alpha 3 chain)
- PARK7 (Parkinsonism associated deglycase)
- SCARB2 (scavenger receptor class B member 2)
- CYP2D6 (cytochrome P450 family 2 subfamily D member 6 (gene/pseudogene))
- MT-ND4L (mitochondrially encoded NADH 4L dehydrogenase)
- HTR1A (5-hydroxytryptamine receptor 1A)
- TRH (thyrotropin releasing hormone)
- PINK1 (PTEN induced kinase 1)
- GCH1 (GTP cyclohydrolase 1)
- MT-CYB (mitochondrially encoded cytochrome b)
- MT-ND1 (mitochondrially encoded NADH dehydrogenase 1)
- ACHE (acetylcholinesterase (Yt blood group))
- FUS (FUS DNA/RNA binding protein)
- SCN8A (sodium voltage-gated channel alpha subunit 8)
- ADORA2A (adenosine A2a receptor)
- TENM4 (teneurin transmembrane protein 4)
- MT-ATP6 (mitochondrially encoded ATP synthase 6)
- MT-CO3 (mitochondrially encoded cytochrome c oxidase III)
- CHRM4 (cholinergic receptor muscarinic 4)
- FMR1 (fragile X messenger ribonucleoprotein 1)
- ITPR1 (inositol 1,4,5-trisphosphate receptor type 1)
- ADRB2 (adrenoceptor beta 2)
- TH (tyrosine hydroxylase)
- ATP7A (ATPase copper transporting alpha)
- MT-ND4 (mitochondrially encoded NADH dehydrogenase 4)
- TMEM240 (transmembrane protein 240)
- POLR3B (RNA polymerase III subunit B)
- PAX6 (paired box 6)
- OPA3 (outer mitochondrial membrane lipid metabolism regulator OPA3)
- KCND3 (potassium voltage-gated channel subfamily D member 3)
- POLR3A (RNA polymerase III subunit A)
- LRRK2 (leucine rich repeat kinase 2)
- ATXN2 (ataxin 2)
- MT-ND6 (mitochondrially encoded NADH dehydrogenase 6)
